# Antley-Bixler syndrome with genital anomalies and disordered steroidogenesis

Organism: Homo sapiens
Source: GenCC gene-disease validity submissions

Genes (1):
- POR (cytochrome p450 oxidoreductase): definitive (autosomal recessive, Ambry Genetics); definitive (autosomal recessive, ClinGen) PMID:15793702 PMID:18853185; strong (autosomal recessive, PanelApp Australia) PMID:27068427; supportive (autosomal recessive, Orphanet) PMID:15483095

Identifier: MONDO:0008726
